GO term: citrate secondary active transmembrane transporter activity
Species: Bos taurus
Database: Gene Ontology annotations
Description: Enables the transfer of citrate from one side of a membrane to the other, up its concentration gradient. The transporter binds the solute and undergoes a series of conformational changes. Transport works equally well in either direction and is driven by a chemiosmotic source of energy. Secondary active transporters include symporters and antiporters.
Identifier: GO:0071913
Synonyms: citrate carrier activity
Parent terms: is a tricarboxylate secondary active transmembrane transporter activity; is a citrate transmembrane transporter activity
Child terms with annotated genes: citrate:succinate antiporter activity (1)
Aspect: molecular function
Evidence codes: IBA biological aspect of ancestor; IDA direct assay

Genes annotated directly (1):
- SLC25A1 (solute carrier family 25 member 1): enables, IDA PMID:2549027; IDA PMID:2729553; IBA
